# ZNF785 (zinc finger protein 785)

Organism: Homo sapiens
Source: ChEA3 tissue library, cervix
Content: genes co-expressed with the factor in samples of this tissue

Co-expressed genes (300):
SERHL2, PDXDC2P, ZNF383, C2orf92, HAPSTR1, ZNF839, ZC3H6, FER1L5, ZNF154, UBE2Q2P2, GTF2IP12, ACYP2, AAMDC, HMBOX1, CROCCP3, LASP1NB, ACOT11, HMCN2, RP11-568K15.1, POLR1HASP, ZNF345, ZNF529, NSUN6, ZC3H12B, ZC3H10,
COQ10A, ACSM3, CH17-472G23.2, LINC00674, RP11-504P24.3, SLC71A3P, SLC68A1, IFT38, RP11-497H16.7, GBGT1, GOLGA2P11, DGAT2, MRPS31P5, NICN1, SUGT1, RP1-283E3.4, VMA12, ZNF778, CHST6, ZMYND10, CTD-3088G3.8, SLC25A34, DNAJB13, LGALS9, ASRGL1,
MAGI2, ELN, RPL23AP87, RHEX, GTF2IP7, ADIPOQ, FRG1HP, GFOD3P, PLA2G15, RUNDC3A, PARGP1, ANXA2R, FGD5, CCDC32, CHRNB2, CCDC180, ZNF761, PPP2R2D, HERC2P4, GSTM2, TZMP1, ZBTB32, ZNF765, MAL, KCNE3,
TPTEP1, TMEM231, RP11-226E21.4, ZNF573, HCG27, PIK3R6, LBX2, ANKRD18CP, ZNF19, TPRG1, GALNT16, RP11-697N18.3, SPDYE1, CR1, FRRS1L, SEMA4G, PCBP2P1, VIPR2, WNT2B, KRASP1, NBPF5P, MISFA, SRP54-AS1, CHMP4A, ZNF550,
H3C6, ADRA1A, VXN, MPEG1, UHRF2P1, ACKR5, BCLAF3, DGCR5, CFAP70, DNM1P51, BEAN1, SMIM26, DIP2C-AS1, KCNIP2, LCE3A, SDHAP1, RP13-644M16.4, RP3-449O17.1, ADCY2, PAPLN, RP11-467J12.4, ADRB3, RPL23AP32, FUT4, CTXND1,
VN1R34P, UBE2Q2P1, WASHC2EP, ALKBH6, ERVK3-1, RP11-74M13.6, LAT, CHFR, BP-2189O9.2, TRBV11-3, GS1-124K5.8, R3HDM2, CD99P1, AC008132.13, ARHGEF38, OR10G2, SEPTIN7P6, TPTE2P6, RP11-179A10.3, XX-CR54.1, XKR5, RP11-295P9.13, AC097374.2, CARINH, RP11-43F13.1,
NUDT3, USP49, SLC5A1, CSPG4P10, AC005154.7, PRSS3P2, LINC00680, AC010642.2, IGKV1-35, AC006116.20, SMIM8, SPDYE6, RSU1P2, THBS3, CTD-2554C21.2, PDPK2P, ING5, GLUD1P3, EDN3, TIRAP, MBLAC1, AC007237.2, CACNB4, CLSTN2, FAM166AP4,
RP11-368M16.7, SEPTIN14P19, UPK1A, SHISAL2A, RP11-434D12.1, SMIM31, RP5-1063M23.3, FAM25A, VN1R40P, ZBTB16, XX-FW81066F1.2, RP11-69H7.2, SAA2, HLA-L, NBPF1, OR1R1, UBXN8, CROCC2, INSL6, SPAAR, AMZ1, RP11-15B24.5, OR51C1, RP11-143N13.4, HEATR4,
ADAMTS7P4, CYP4A11, ADH1B, GPR162, TRIOBP, CROCCP2, RP11-6B6.3, GUCY1A2, TREH, SPDYE15, RP11-100G15.12, RP11-6L6.2, RP11-686G8.1, ARSLP1, CH17-270A2.2, FAM25BP, ABO, ST3GAL1P1, OR7E140P, YIPF4, BLID, OR7E47P, NDP, RP11-495P10.10, DEFA5,
RP11-132M7.2, TRAJ54, RP11-454P7.3, PA2G4P4, FBXL22, FAM25G, VSTM2A, CLCP1, SPDYE5, OR2AT1P, FGGY, RP11-84A14.6, GPAA1P2, SRARP, RP4-803A2.2, BMS1P3, CSPG4P11, RPS4Y1, RAB40B, UGT2B17, KCNB1, SLC18A2, TCL1B, GSTM5, RP11-351O2.2,
ENDOU, RP4-614O4.11, FMO2, KLRA1P, CIDEC, VENTXP7, EPC1, TIE1, AC087499.9, CRHBP, AC009120.3, TFF3, CAPN3, OR5AH1P, RP11-1267H10.4, SASH3, CYP4A27P, GRM5, PLEKHM3, AC171558.1, RP11-353N4.5, LILRP2, RP11-124L9.6, RP11-77K12.5, SPINK7,
KCNJ10, RP11-294C11.3, RP11-294C11.1, VPS11, RP11-403I13.4, USP17L1, FAM135B, RAB6C-AS1, SLC9C2, C1QTNF9, SMIM35, SRD5A2, CC2D2B, DNAI4, CH17-212P11.5, WASHC2FP, RP11-403P17.5, RP11-574K11.31, ATP6AP1L, MALRD1, C11orf97, BMS1P17, NOTCH2NLA, RP11-98L12.2, RPL13P6
